# cytosine deaminase activity

Organism: Pseudomonas aeruginosa PAO1
Source: Gene Ontology annotations
Aspect: molecular function
Evidence codes: IBA biological aspect of ancestor

Catalysis of the reaction: cytosine + H2O = uracil + NH4+.

Genes annotated directly (1):
- codA (cytosine deaminase): enables, IBA

Identifier: GO:0004131
Parent terms: is a hydrolase activity, acting on carbon-nitrogen (but not peptide) bonds, in cyclic amidines; is a deaminase activity
